Organism: Mus musculus
Source: PathWhiz, Enrichment Map gene sets
Note: members projected from human orthologs

Genes (36):
Rps16, Rpl19, Rps25, Rpl4, Rpl32, Rps7, Rpl23, Rpl26, Rps19, Rpl18, Rpl17, Rpl18a, Rps21, Rpl37, Rplp2, Rpl13a, Rpl24, Rps26, Rpsa, Rps11, Rps9, Rps14, Rps18, Rps10, Rps15a,
Rpl7, Rpl11, Rpl22, Rps3, Rplp1, Rpl39, Rps4x, Rack1, Gars1, Rps5, Rps27

Pathway: Protein Synthesis: Glycine
Identifier: PW112928
